Pathway: proline degradation II
Species: Mus musculus
Database: MouseCyc, ConsensusPathDB

Genes (3):
Prodh2, Prodh, ENSMUSG00000111321
